GOBP_HYDROGEN_PEROXIDE_CATABOLIC_PROCESS
Mus musculus, MSigDB 2026.2.Mm, GO biological process

hydrogen peroxide catabolic process

Exact source: GO:0042744

Members (17):
Prdx1, Cat, Nnt, Prdx4, Gpx1, Prdx5, Mpo, Prdx6, Prdx2, Snca, Prdx6b, Pxdn, Txnrd1, Gpx3, Prdx3, Apoa4, Mt3
